# ZNF17 (zinc finger protein 17)

Organism: Homo sapiens
Source: ChEA3 tissue library, hematopoietic
Content: genes co-expressed with the factor in samples of this tissue

Co-expressed genes (300):
OR6C6, RP11-15H20.2, PROKR1, RP11-2A1.1, PPBPP1, BBS10, TRIM60P16, OR10AE1P, RP11-420O16.2, ZNF863P, RPL23AP29, KRT8P12, RP11-478C6.6, SLC9A3P3, RP11-340I6.5, RP11-287D1.3, PRPF6, ZNF624, MTND1P11, AC104651.3, KATNBL1P3, GDI2P1, FEN1P1, RP11-438N5.4, ZNF274,
AL049829.1, RAB38, TMT1B, STON2, LL0XNC01-221F2.2, MTND2P22, CTAGE13P, HMGB3P5, RIOX2, ZNF209P, ACTG1P1, CEP170P1, UBE2Q2P16, FTLP15, AC005776.1, H3-7, PRPF40B, RP11-354B3.1, PFKM, CTD-2651B20.2, ERCC6, MTND2P17, LYPLA1P1, AC023271.1, XTBD1P2,
RPL23AP93, RP11-342F17.2, TMEM187, MTND2P23, ZNF679, PEX1, SNTB1, PHLDB2, AC096582.9, MTND2P21, KCNIP1, AC004129.9, STK16, KRT18P39, CTD-2105E13.6, TMEM143, IL18R1, MICB, OR1L1, BMPR2, RPL23AP41, LDHAP4, CFAP96, RPL7P32, PCMTD2,
RP11-530N7.2, ZMYND11, ZSCAN26, RP11-462L8.2, RP4-654H19.2, ZNF44, CTD-2013N17.1, MTND2P26, CLDN22, HOXA2, KRTAP3-1, PKMP2, PAK5, RP11-810O3.2, LYG2, RP11-458F8.1, DCAF12L2, RP11-193H5.8, TPM3P7, C9orf43, RP11-325P15.2, TBC1D26, PLRG1, ZC3H14, NOL11,
GCSAML, ARFIP1, LINC00431, ABC7-42404400C24.1, TRMT11, MED28P7, RP11-278L15.7, ZNF549, CTA-276O3.4, SLC22A16, RP11-79E3.1, RP11-280O24.3, GPRASP3, C8G, EOGT, RP11-925D8.1, FABP5P4, AP001052.1, ZNF542P, ZNF550, MFAP2, RP11-736I10.2, TPTE2P6, RPL22P11, RP11-196I18.3,
PES1P2, ACTG1P19, RAB2A, AP000797.2, RP11-215P8.1, CDC42EP2, CHCHD4, KAZN, AC055733.1, ABTB3, GNPAT, AC006116.27, RP11-754I20.3, USP40, NDUFAF4, GABRA3, MTND2P32, LAYN, RRN3, VPS35P1, TEKT2, FAM86DP, TRIM60P19, RPL7P61, RP3-467N11.2,
RRAGD, RP11-561N12.2, MORF4L1P1, ACOT1, MTLN, RMND1, STK36, SPAM1, ZNF552, RPL23AP52, RP1-49C23.1, RP1-190J20.2, CEP43, RP3-395C13.1, RP11-96J19.1, OXT, THAP8, REXO1L12P, EIF4EP2, ZDHHC21, ZNF764, KCMF1, RP11-266I3.1, RPL23AP61, CPNE3,
GAPDHP41, RP11-191L9.5, UGT8, CCP110, ALPG, RP13-39P12.2, HNRNPCP7, PI4KB, NBEAP3, AC073465.3, PRR15, FAM124B, TXNP7, IGHVIII-82, NUP133, PFN1P1, RASGRP1, ALPI, UBIAD1, CTD-2073O6.1, RP13-582O9.6, NPFFR2, AC005779.2, PRUNE1P1, NMD3,
MTND4LP7, FECHP1, RP5-854E16.2, KLHL6, ALPP, NMI, SDHAP3, EIF3LP2, FBXL12, SMARCE1, MTND3P23, RP1-292B18.1, RP11-542C16.2, RP1-232L24.4, GIPC3, RLIMP2, SPDYE10, ARL14EP, RABL3, ATP2C1, GDPD2, NSL1, PAX3, CD99P1, MTND4P15,
RPL37P23, MYL10, PRSS21, SACS, DHX35, RP11-113C12.4, RP11-903H12.5, ZNF813, SUPT20H, RBMS1, RPL7P27, RPL32P34, RP11-534L20.4, RP11-420K14.2, CRIPTO3, APIP, NEDD4L, RBP5, NPM1P11, RP11-302I18.1, APOH, PRORSD1P, ZNF790, ERCC6L2, AC090958.5,
RPL23AP97, MMAB, RPL7P15, SATB1, RPL15, NTPCR, HNRNPA1P65, MYL12AP1, ZFAND1, IQCF1, CCDC92, SRPK2, HTR3B, LRP2BP, RPL7P45, RHOQP3, TRAPPC2, CTD-2213F21.1, RP11-163E9.2, ACSL4, SMOC1, ZCCHC4, ATP5PBP3, RP4-764D2.1, VPS41,
ZXDA, GSTM2P1, RP11-420K14.3, LBX2, NEIL2, CEP70, AC097523.1, BLZF1, MTHFSD, TFCP2, RP11-325E14.2, NHLRC2, HNRNPA1P39, XXBAC-B33L19.15, TUBB3P1, SELENOS, MEP1B, RNF222, AC010733.5, FASTKD1, RP11-685B14.1, CRELD1, EEF1AKMT3, RPL21P44, CINP
